Organism: Homo sapiens
Source: miEAA, miRPathDB GO Biological process mature

microRNAs (4):
- hsa-let-7b-5p
- hsa-miR-100-5p
- hsa-miR-210-3p
- hsa-miR-425-3p

microRNA set: cellular respiration
